Organism: Macaca mulatta
Source: Gene Ontology annotations
Aspect: biological process
Evidence codes: IBA biological aspect of ancestor; IEA electronic annotation

Genes annotated directly (3):
- ITPKB (inositol-trisphosphate 3-kinase B): involved in, IEA; IBA
- PI4KA (phosphatidylinositol 4-kinase alpha): involved in, IEA; IBA
- PI4KB (phosphatidylinositol 4-kinase beta): involved in, IEA; IBA

Genes annotated directly: involved in, IEA (15):
A0A5F7ZPL9, EFR3B, HOGA1, IMPA1, IMPA2, PIK3C2A, PIK3C2B, PIK3C2G, PIK3C3, PIK3CA, PIK3CB, PIK3CD, PIK3CG, SMG1, TMEM150A

Genes annotated directly: involved in, IBA; IEA (9):
ITPKC, ITPKA, IP6K2, IP6K1, PIP5K1A, PI4K2B, PI4K2A, HYCC1, TTC7B

Genes annotated directly: involved in, IBA (9):
TTC7A, A0A5F8A3Q1, HYCC2, PIP4K2C, PIP5KL1, PIP5K1C, PIP4K2B, IP6K3, PIP5K1B

Further genes annotated to more specific terms (9):
PIK3R4 FIG4 INPP4B PIP4K2A UVRAG BECN1 ATG14 INPP4A PITPNM2

GO term: phosphatidylinositol phosphate biosynthetic process
The chemical reactions and pathways resulting in the formation of phosphatidylinositol phosphate.
Identifier: GO:0046854
Synonyms: phosphatidylinositol phosphate biosynthesis; PIP biosynthesis; PtdInsP biosynthesis
Parent terms: is a glycerophospholipid biosynthetic process
Child terms with annotated genes: phosphatidylinositol-3-phosphate biosynthetic process (15); 1-phosphatidyl-1D-myo-inositol 4,5-bisphosphate biosynthetic process (4)
